Splat_343, allen brain
Homo sapiens, Human Reference Atlas ASCT+B tables

Located in: medulla oblongata
Organ: allen brain
References: Siletti, Kimberly et al. 2022. "Transcriptomic diversity of cell types across the adult human brain." bioRxiv. https://doi.org/10.1101/2022.10.12.511898; https://doi.org/10.1101/2022.10.12.511898

Gene markers (3):
EBF2, CASZ1, HOXB3
